EIF4A1 (Homo sapiens): relations recorded in MSigDB transcription factor motif sets

EIF4A1 has its expression controlled by ATF1; ATF6; CEBPA; CEBPB; DDIT3; E2F1; E2F4; E4F1; ELK1; FOXN1; GABPA; GABPB2; GATA1; GTF3A; HLF; MAZ; MYC [PMID 18593934]; PAX4; POU1F1; POU2F1; POU3F2; RB1; SMAD4; SP1; TFDP1.
EIF4A1 has its expression controlled by TFDP2; YY1; ZBTB14; ZIC2.